Organism: Xenopus tropicalis
Source: Alliance of Genome Resources disease annotations
Evidence codes: IEA electronic annotation

Associated genes (1):
- hadhb (hydroxyacyl-CoA dehydrogenase trifunctional multienzyme complex subunit beta): implicated via orthology, IEA based on Mtpβ (Dme)

Further genes annotated to more specific terms (1):
hadha

Disease: mitochondrial trifunctional protein deficiency
A lipid metabolism disorder characterized by abnormal fatty acid oxidation resulting a wide range of clinical manifestations from several neonatal symptoms including cardiomyopathy, hypoglycemia, metabolic acidosis, skeletal myopathy and neuropathy, liver disease and death to a more mild phenotype including peripheral polyneuropathy, episodic rhabdomyolysis and pigmentary retinopathy.
Identifier: DOID:0111277
Synonyms: MTPD; TFPD; TFP deficiency; trifunctional protein deficiency
Parent terms: is a autosomal recessive disease; is a lipid metabolism disorder
Child terms with annotated genes: mitochondrial trifunctional protein deficiency 2 (1); mitochondrial trifunctional protein deficiency 1 (1)
